# negative regulation of response to cytokine stimulus

Organism: Homo sapiens
Source: Harmonizome dataset GO Biological Process Annotations
Set type: biological process
Association: gene-biological process associations from curated gene annotations
Measurement: association by literature curation

Any process that decreases the rate, frequency, or extent of a response to cytokine stimulus. (Gene Ontology, GO_0060761)

Genes (36):
- MUL1 (mitochondrial E3 ubiquitin protein ligase 1)
- IL1RN (interleukin 1 receptor antagonist)
- MAP2K5 (mitogen-activated protein kinase kinase 5)
- IL36RN (interleukin 36 receptor antagonist)
- PADI2 (peptidyl arginine deiminase 2)
- NR1H2 (nuclear receptor subfamily 1 group H member 2)
- CACTIN (cactin, spliceosome C complex subunit)
- PXDN (peroxidasin)
- PELI3 (pellino E3 ubiquitin protein ligase family member 3)
- CCL5 (C-C motif chemokine ligand 5)
- ROBO1 (roundabout guidance receptor 1)
- IRAK3 (interleukin 1 receptor associated kinase 3)
- GSTP1 (glutathione S-transferase pi 1)
- SLIT3 (slit guidance ligand 3)
- F2RL1 (F2R like trypsin receptor 1)
- NR1H3 (nuclear receptor subfamily 1 group H member 3)
- RFFL (ring finger and FYVE like domain containing E3 ubiquitin protein ligase)
- PTPN2 (protein tyrosine phosphatase non-receptor type 2)
- TLE5 (TLE family member 5, transcriptional modulator)
- ADAR (adenosine deaminase RNA specific)
- PPARG (peroxisome proliferator activated receptor gamma)
- APOA1 (apolipoprotein A1)
- GAS6 (growth arrest specific 6)
- NLRC5 (NLR family CARD domain containing 5)
- SLIT2 (slit guidance ligand 2)
- CAV1 (caveolin 1)
- ECM1 (extracellular matrix protein 1)
- SIGIRR (single Ig and TIR domain containing)
- ZNF675 (zinc finger protein 675)
- ADIPOQ (adiponectin, C1Q and collagen domain containing)
- KLF4 (KLF transcription factor 4)
- MAPK7 (mitogen-activated protein kinase 7)
- PTPRC (protein tyrosine phosphatase receptor type C)
- RABGEF1 (RAB guanine nucleotide exchange factor 1)
- PALM3 (paralemmin 3)
- TRAIP (TRAF interacting protein)

Link: http://amigo.geneontology.org/amigo/term/GO:0060761
